Organism: Homo sapiens
Source: DGIdb

Targets (7):
- GRIN2C (glutamate ionotropic receptor NMDA type subunit 2C): inhibitor; GuideToPharmacology
- GRIN1 (glutamate ionotropic receptor NMDA type subunit 1): inhibitor; GuideToPharmacology
- GRIN2A (glutamate ionotropic receptor NMDA type subunit 2A): inhibitor; GuideToPharmacology
- GRIN2D (glutamate ionotropic receptor NMDA type subunit 2D): inhibitor; GuideToPharmacology
- GRIN2B (glutamate ionotropic receptor NMDA type subunit 2B): inhibitor; GuideToPharmacology
- GLRA2 (glycine receptor alpha 2): inhibitor; GuideToPharmacology
- HPGD (15-hydroxyprostaglandin dehydrogenase): DTC

Compound: 5,7-DICHLOROKYNURENIC ACID
